Organism: Saccharomyces cerevisiae S288C
Source: Saccharomyces Genome Database phenotype annotations

Genes whose perturbation gives this phenotype (4):
- RPS17A (40S ribosomal protein eS17 RPS17A): null, homozygous diploid, synthetic grape must | reduced temperature (12.5°C), Increased lag duration at fermentation initiation PMID:33681985
- SWI6 (transcriptional regulator SWI6): null, homozygous diploid, delayed fermentation progression; volume of evolved CO2 measured PMID:21906996
- VMA21 (Vma21p): null, homozygous diploid, synthetic grape must | reduced temperature (12.5°C), Increased lag duration at fermentation initiation PMID:33681985
- CGI121 (Cgi121p): null, homozygous diploid, synthetic grape must | reduced temperature (12.5°C), Increased lag duration at fermentation initiation PMID:33681985

Phenotype: fermentative metabolism: delayed
Growth with energy derived from fermentation; growth on a fermentable carbon source such as glucose.
